Adipose-L2-hLEC2
Homo sapiens, Enrichr library Azimuth 2023

Set type: marker genes of a cell type
Resource: https://azimuth.hubmapconsortium.org/

Genes (9):
CLU, MMRN1, NRG3, NRXN3, NTS, PDE1A, PROX1, ST6GALNAC3, TSPAN5
